Organism: Xenopus tropicalis
Source: Gene Ontology annotations
Aspect: biological process
Evidence codes: IBA biological aspect of ancestor; IEA electronic annotation

Genes annotated directly (2):
- srm: involved in, IBA
- amd1 (adenosylmethionine decarboxylase 1): acts upstream of or within, IEA | involved in, IBA

GO term: spermidine biosynthetic process
The chemical reactions and pathways resulting in the formation of spermidine, N-(3-aminopropyl)-1,4-diaminobutane.
Identifier: GO:0008295
Synonyms: spermidine anabolism; spermidine biosynthesis; spermidine formation; spermidine synthesis
Parent terms: is a polyamine biosynthetic process; is a spermidine metabolic process
